# PMC10243915-uxad037 Suppl Supplementary Table s1a.pdf-564-HUNK HUNK

Organism: Homo sapiens
Source: Enrichr library Rummagene kinases
Set type: gene sets mined from supplementary tables of open-access papers
Resource: https://rummagene.com/

Genes (33):
RBPJL KRTAP1-3 FAM3C KRTAP1-1 FBXL17 CTNNA1 UNC13D SELENOI OR2A42 CMTM8 GTF3A CCL20 KRTAP1-4 EDN1 KRTAP1-5 CYP2A6 ARL15 ANP32CP CYP2A7 HTR1B CLHC1 SLC30A7 ZPR1 CYP2A13 GSDMC
ANP32A ZNF804A RSAD1 TTK CUZD1 OR2A1 WDFY3 CTR9

Study: PMC10243915
